Organism: Homo sapiens
Source: PTMsigDB
Category: disease-associated sites curated by PhosphoSitePlus

Proteins with sites that go up (3):
- EPB41 (erythrocyte membrane protein band 4.1): Y13 up; PMID 20206558
- PRDX2 (peroxiredoxin 2): Y193 up; PMID 33535382
- SPTA1 (spectrin alpha, erythrocytic 1): Y548 up; Y422 up; Y1499 up; PMID 20206558

Signature: sickle-cell anaemia
